mir-8099
Mus musculus, miEAA, miRBase Family precursor

microRNAs (2):
mmu-mir-8099-1, mmu-mir-8099-2
